Disease: autosomal dominant Robinow syndrome 2
Species: Homo sapiens
Database: Alliance of Genome Resources disease annotations
Description: A Robinow syndrome characterized by autosomal dominant inheritance of mesomelic limb shortening, genital hypoplasia, and distinctive facial features that has material basis in heterozygous mutation in the DVL1 gene on chromosome 1p36.
Identifier: DOID:0060765
Synonyms: DRS2; DVL1-RELATED CONDITION
Parent terms: is a autosomal dominant disease; is a Robinow syndrome
Evidence codes: IAGP association of genotype and phenotype

Associated genes (1):
- DVL1 (dishevelled segment polarity protein 1): implicated, IAGP
